Organism: Homo sapiens
Source: Enrichr library COVID-19 Related Gene Sets 2021
Set type: gene sets from coronavirus studies: infection signatures, host interactors and screen hits
Resource: https://maayanlab.cloud/covid19/

Genes (442):
ABHD5, ACHE, ACTRT3, AFAP1L1, ALKBH8, ALPK1, ANKRD12, ANP32A, ANXA5, AP4B1, APIP, APMAP, APOBEC3F, APOL1, APOL2, APOL6, APOLD1, ARHGEF19, ARL13B, ARPC1A, ARSB, ASNSD1, B2M, BACH1, BAZ1A,
BCL10, BCL3, BHLHE40, BIRC3, BLM, BLZF1, BMAL2, BMP6, BMS1, BPGM, BRCC3, BRWD3, BTBD10, BTN3A1, BTN3A2, BTN3A3, C1RL, C2CD4A, C3, CAP1, CASP1, CASP10, CASP4, CASP7, CBX3,
CCDC50, CCDC59, CCDC82, CCDC91, CCL2, CCL20, CCNE2, CCP110, CD274, CDC42EP3, CDC42SE1, CEP290, CEP41, CEP63, CETN2, CFB, CFI, CHEK2, CHML, CHSY1, CLDN12, CLNS1A, CMPK1, CNTNAP3, COQ10B,
CPM, CPNE8, CRP, CTSS, CWC27, CWF19L1, CX3CL1, CXCL1, CXCL2, CXCL3, CXCL6, DBF4, DCTN6, DDX18, DDX21, DDX60, DEK, DESI2, DIS3, DNAH14, DNAH5, DNAJC1, DNAJC24, DNTTIP2, DSTN,
DTX3L, E2F3, EAF2, EEF1E1, EFNA1, ELF3, ENO1, ENSA, ERAP2, ERN1, ETS2, ETV6, FAAH2, FAF2, FAM204A, FAM86B1, FAM89A, FBXW10B, FGF2, FKBP14, FKBPL, FTO, FUS, GALNT2, GBP3,
GCKR, GFPT1, GGH, GIN1, GNE, GNL3, GOLPH3L, GOPC, GSPT2, GTF2F2, GTPBP4, HEMK2, HIF1A, HIGD1A, HILPDA, HLA-DMA, HLA-E, HNRNPR, HSPA13, ICAM1, IER3, IFI16, IFI30, IFI35, IFIH1,
IFIT3, IFIT5, IFITM2, IFITM3, IFNAR2, IFNGR1, IFT25, IFT57, IGFBP1, IGFBP3, IKBIP, IKBKE, IL13RA1, IL15RA, IL1R1, IL1RN, IL27RA, IL32, IL6ST, IL7, IQCH, IRAK2, IRF1, KDSR, KIF21B,
KLF10, KLHL5, KTN1, KYNU, LACC1, LCA5L, LCN2, LDHA, LEO1, LITAF, LPAR6, LPGAT1, LPXN, LRG1, LRRC42, LSM3, LYPD1, LYPLAL1, MAP1LC3B, MAP3K8, MARCKS, MCFD2, MCL1, MCM3, MED21,
MFN1, MMP3, MRFAP1, MRPL18, MRPL33, MRPS23, MRTO4, MSANTD3, MSH3, MSH6, MTA3, MTAP, MTHFD1L, MTRR, MX1, NAB1, NABP1, NANS, NCKAP5, NCOA7, NEDD1, NEIL2, NEK6, NEURL3, NFKB1,
NFKB2, NFKBIA, NFKBIZ, NIFK, NIN, NMI, NNMT, NPM1, NR2C1, NRAS, NSRP1, NSUN3, NUCB2, NUCLEOLIN, NUP107, OAS2, ODC1, ODF2L, OGFRL1, OSMR, OSTC, OSTM1, OTUD6B, PANX1, PARP1,
PARP12, PARP14, PARP9, PCNA, PDCD2, PDCL3, PGM2, PGM3, PHKA1, PIGR, PIM3, PITPNC1, PJA1, PLA2G2A, PLA2G4E, PLEKHA4, PLK2, PLSCR1, PLSCR4, PNRC2, POC5, PPA1, PPP1R18, PROX1, PRPF4,
PSMB10, PSMB8, PSMB9, PSME1, PSMG1, PTGES3, PTMA, PWP1, RAB12, RAB27A, RAB8B, RANBP1, RARRES1, RASA2, RASGRP3, RBBP8, RBM34, RBM7, RBM8A, RBMX, RECQL, RFXAP, RGS19, RIPK2, RND1,
RNF149, RNF6, RPAP2, RPL41, RPS25, RPS3A, RPS6, RSL24D1, RUVBL1, S100A3, S100PBP, SDC4, SDCBP, SEMA3C, SENP1, SENP2, SERPINA1, SERPINB8, SET, SHC2, SLC15A3, SLC20A1, SLC35C1, SLC38A2, SLC39A1,
SLC9B1, SLC9B2, SLFN5, SMIM11, SNAPC1, SNRPA1, SNRPG, SNX7, SOCS3, SP100, SP140L, SPATA6L, SPATS2, SPCS3, SPINK1, SPRED3, SPTBN5, SRPK1, SRPRB, SRSF12, SRSF3, SSB, SSR1, SSR2, STAT1,
STC1, STEAP1, STEAP4, STK17A, STX6, SUB1, SUCO, SUPT16H, SYF2, SYS1, SYT12, TAF1A, TAGLN2, TAP2, TFPI, TGIF1, TGM2, TGS1, THAP1, THUMPD1, TIFA, TIPIN, TLR3, TLR5, TMA16,
TMCC1, TMEM138, TMEM154, TMEM171, TMEM176A, TMEM176B, TMEM217, TMEM33, TMF1, TNFAIP2, TNFAIP3, TNFAIP8, TNFRSF10D, TNFSF11, TNIP1, TPI1, TPRKB, TRAM1, TRIB2, TRIM21, TRIM22, TRIM31, TRIM38, TRIM69, TRIT1,
TSACC, TSHZ2, TSN, TTC21A, TTC5, TUBB, TUBD1, TXNDC9, TXNL4B, UACA, UBA6, UBD, UBE2L6, UBXN10, UFM1, ULK4, UPF3B, USP1, UTP3, UTP6, VRK2, VWA5A, WDR89, XBP1, YAP1,
YBX3, ZC3H12A, ZCCHC10, ZDHHC2, ZFAND1, ZIK1, ZNF136, ZNF146, ZNF222, ZNF267, ZNF438, ZNF559, ZNF582, ZNF597, ZNF674, ZNG1E, ZW10

Gene set: 500 genes up-regulated by SARS-CoV-2 in human liver organoids from GSE151803
Study: GSE151803
